GO2000036 regulation of stem cell maintenance
Homo sapiens, miEAA, miRWalk GO mature

microRNAs (34):
hsa-let-7a-5p hsa-let-7b hsa-let-7b-5p hsa-let-7c hsa-let-7c-5p hsa-let-7d-5p hsa-let-7e hsa-let-7e-5p hsa-let-7f-5p hsa-let-7g hsa-let-7g-5p hsa-miR-103a-3p hsa-miR-122-5p hsa-miR-125b-5p hsa-miR-141-3p hsa-miR-16-5p hsa-miR-185-5p hsa-miR-200a-3p hsa-miR-200b-3p hsa-miR-200c-3p hsa-miR-204-5p hsa-miR-26a-5p hsa-miR-324-5p hsa-miR-326 hsa-miR-331-3p
hsa-miR-338-3p hsa-miR-34a-5p hsa-miR-34b-3p hsa-miR-34c-5p hsa-miR-370-3p hsa-miR-429 hsa-miR-484 hsa-miR-760 hsa-miR-98-5p
